# rorc

Organism: Homo sapiens
Source: Harmonizome dataset GeneRIF Biological Term Annotations
Set type: biological term
Association: gene-biological term associations from literature-supported statements describing functions of genes
Measurement: association by literature curation

RAR-related orphan receptor C. The protein encoded by this gene is a DNA-binding transcription factor and is a member of the NR1 subfamily of nuclear hormone receptors. The specific functions of this protein are not known; however, studies of a similar gene in mice have shown that this gene may be essential for lymphoid organogenesis and may play an important regulatory role in thymopoiesis. In addition, studies in mice suggest that the protein encoded by this gene may inhibit the expression of Fas ligand and IL2. Two transcript variants encoding different isoforms have been found for this gene. [provided by RefSeq, Jul 2008] (NCBI Entrez Gene Database, 6097)

Genes (6):
IL17A, IL23A, ITGA2, ITGB1, PTGER2, RORC
